Disease: Mullerian aplasia and hyperandrogenism
Species: Homo sapiens
Database: Alliance of Genome Resources disease annotations
Description: A disorder of sexual development characterized by primary amenorrhea, an underdeveloped or absent uterus, and clinical hyperandrogenism that has material basis in heterozygous mutation in the WNT4 gene on chromosome 1p36.12.
Identifier: DOID:0111526
Synonyms: Mullerian duct failure and hyperandrogenism; WNT4 deficiency
Parent terms: is a autosomal dominant disease; is a hyperandrogenism; is a disorder of sexual development
Evidence codes: IAGP association of genotype and phenotype

Associated genes (1):
- WNT4 (Wnt family member 4): implicated, IAGP
